4-aminophenol
Homo sapiens, Harmonizome dataset CTD Gene-Chemical Interactions

An amino phenol (one of the three possible isomers) which has the single amino substituent located para to the phenolic -OH group. (Chemical Entities of Biological Interest Ontology, CHEBI_17602)

Link: http://ctdbase.org/detail.go?type=chem&acc=C026729
Set type: chemical
Association: gene-chemical associations by manual literature curation
Measurement: association by literature curation

Genes (7):
- XBP1 (X-box binding protein 1)
- HSP90B1 (heat shock protein 90 beta family member 1)
- CASP12 (caspase 12 (gene/pseudogene))
- ALB (albumin)
- AKT1 (AKT serine/threonine kinase 1)
- CAPN2 (calpain 2)
- FMO1 (flavin containing dimethylaniline monoxygenase 1)
